Organism: Homo sapiens
Source: Rat Genome Database disease ontology annotations
Evidence codes: IAGP association of genotype and phenotype

Genes annotated directly (2):
- ABCA1 (ATP binding cassette subfamily A member 1): IAGP from ClinVar
- APOA1 (apolipoprotein A1): IAGP from ClinVar; IAGP from OMIM; IAGP from ClinVar PMID:21944998; 3 more

Disease: primary hypoalphalipoproteinemia 2
A hypolipoproteinemia that is characterized by dysfunctional apoA-I production, resulting in undetectable levels of apoA-I in serum and in markedly low levels of serum high density lipoprotein cholesterol, is generally an autosomal recessive disorder associated with extensive atherosclerosis, xanthomas, and corneal opacities, and that has material basis in homozygous, compound heterozygous, or heterozygous mutation in the APOA1 gene on chromosome 11q23.
Identifier: DOID:0080958
Synonyms: APOA1 Deficiency; APOA1-RELATED CONDITION; apolipoprotein A-I deficiency; CORNEAL CLOUDING DUE TO APOLIPOPROTEIN A-I DEFICIENCY; deficiency of apolipoprotein A-I
Parent terms: is a apolipoprotein C-III deficiency; is a Hypoalphalipoproteinemias
